Organism: Homo sapiens
Source: Gene Ontology annotations
Aspect: biological process
Evidence codes: IMP mutant phenotype; TAS traceable author statement

Genes annotated directly (5):
- DOT1L (DOT1 like histone lysine methyltransferase): involved in, TAS PMID:17675446
- H3-3A (H3.3 histone A): involved in, TAS PMID:17675446
- H3C1 (H3 clustered histone 1): involved in, TAS PMID:17675446
- H4C1 (H4 clustered histone 1): involved in, TAS PMID:17675446
- ZNF524 (zinc finger protein 524): involved in, IMP PMID:38086788

Further genes annotated to more specific terms (99):
FEN1, INO80, STN1, PIF1, DCLRE1C, INO80C, SMARCAL1, ERCC4, RFC1, NFRKB, SLX1A, NOP10, ACD, HSP90AB3P, SHLD2, HSP90AA1, WRAP53, TERF1, BLM, WRN, CTC1, CNOT12, RAD51, ZSCAN4, RAD50,
FBXO4, MAD2L2, MRE11, TERF2, ZNF827, PTGES3, GAR1, TINF2, SMC6, RPA3, PINX1, ZBTB48, NSMCE2, SHLD1, DKC1, APEX1, INO80D, Homo sapiens (human) Vertebrate telomerase RNA (ENSG00000277925.1), PCNA, RECQL4, HUS1B, NBN, CDK2, PRKDC, XRCC3,
TERF2IP, MUS81, DSP, BRCA2, RAD52, SHLD3, LRRC34, HSP90AB1, RTEL1, HMBOX1, LTO1, PARP3, ZNF365, ACTL6A, TFIP11, SMC5, RAD51D, PARP1, EXO1, PPP1CA, ATR, TEN1, SLX4, EME2, POT1,
RUVBL2, YY1, RAD51C, TERT, UPF1, ACTR8, DCLRE1B, XRCC1, DNA2, HUS1, SP100, ERCC1, NHP2, XRCC6, NHEJ1, XRCC5, RIF1, RPA2, RPA1, TFPT, RUVBL1, TEP1, ATM, LIG1

GO term: telomere organization
A process that is carried out at the cellular level which results in the assembly, arrangement of constituent parts, or disassembly of telomeres, terminal regions of a linear chromosome that include the telomeric DNA repeats and associated proteins.
Identifier: GO:0032200
Synonyms: chromosome organization, telomeric; organization of chromosome, telomeric region; telomere organisation
Parent terms: is a chromosome organization
Child terms with annotated genes: telomere maintenance (99); telomere assembly (4); telomere-telomerase complex assembly (1)
